17989719-SuppTableS2b
Homo sapiens, Harmonizome dataset GeneSigDB Published Gene Signatures

Study: PMID:17989719
Link: http://genesigdb.org/genesigdb/signaturedetail.jsp?signatureId=17989719-SuppTableS2b
Set type: PubMedID
Association: gene-PubMedID associations by PubMedID of publication reporting gene signature
Measurement: association by data aggregation

Genes (45):
- SNORD83A (small nucleolar RNA, C/D box 83A)
- FOXG1 (forkhead box G1)
- ZC3H10 (zinc finger CCCH-type containing 10)
- GAPDH (glyceraldehyde-3-phosphate dehydrogenase)
- RPL37A (ribosomal protein L37a)
- RPLP1 (ribosomal protein lateral stalk subunit P1)
- PTPRZ1 (protein tyrosine phosphatase receptor type Z1)
- CA2 (carbonic anhydrase 2)
- RPL8 (ribosomal protein L8)
- RNASE1 (ribonuclease A family member 1, pancreatic)
- FTLP3 (ferritin light chain pseudogene 3)
- ACTB (actin beta)
- SNORA64 (small nucleolar RNA, H/ACA box 64)
- RPS17 (ribosomal protein S17)
- MYRF (myelin regulatory factor)
- ACTG2 (actin gamma 2, smooth muscle)
- DENND2B (DENN domain containing 2B)
- B2M (beta-2-microglobulin)
- MOG (myelin oligodendrocyte glycoprotein)
- TMSB4X (thymosin beta 4 X-linked)
- GPR37 (G protein-coupled receptor 37)
- HBD (hemoglobin subunit delta)
- FN1 (fibronectin 1)
- IFI44L (interferon induced protein 44 like)
- EEF1A1 (eukaryotic translation elongation factor 1 alpha 1)
- SNORA62 (small nucleolar RNA, H/ACA box 62)
- SPP1 (secreted phosphoprotein 1)
- IFIT3 (interferon induced protein with tetratricopeptide repeats 3)
- IGHM (immunoglobulin heavy constant mu)
- RPL29 (ribosomal protein L29)
- HBA1 (hemoglobin subunit alpha 1)
- RPS18 (ribosomal protein S18)
- TF (transferrin)
- APOD (apolipoprotein D)
- LEFTY2 (left-right determination factor 2)
- RPS14 (ribosomal protein S14)
- RPS4X (ribosomal protein S4 X-linked)
- SFI1 (SFI1 centrin binding protein)
- HBB (hemoglobin subunit beta)
- MDK (midkine)
- TIMP1 (TIMP metallopeptidase inhibitor 1)
- RPS23 (ribosomal protein S23)
- RPS9 (ribosomal protein S9)
- PCDH9 (protocadherin 9)
- SERPINA3 (serpin family A member 3)
